# KLF4 (KLF transcription factor 4) (part 2 of 5)

Organism: Homo sapiens
Source: TFLink, small- and large-scale evidence

Targets, continued:
ZNF77, ZBTB47, CDK2, TDRD5, PDGFB, ASAH1, MEGF11, ODR4, ARSI, TICRR, DAPP1, SEPTIN9, XKR6, TMED5, IER5L, MKRN2, C12orf42, DBP, MRPS16, PARP15, EBP, SYT6, ZC3HAV1L, ACP3, C2orf80,
CALHM3, SPTBN4, RIN3, INHBB, SLC7A5, ZNF41, OR10AD1, RNF39, HAVCR2, BLOC1S4, NSD1, SLC12A5, DEFB121, IK, BTK, SDK2, COL27A1, SDHD, ICAM3, RPL23, CDCA7L, ANKRD46, KATNAL2, JUN, FBXO47,
ZNF841, SESN1, GK, RAB5IF, PPME1, GRID2IP, YIPF5, ARHGAP18, DDX3X, RAC1, ELAVL1, ZNF75D, ERCC6L, BAP1, IRF6, LSM3, PAX5, TAF3, COL14A1, FBXW4, GALNT12, MNX1, ADGRA2, CAPN2, PDK4,
MIOS, SUMO2, SH2B3, AKNA, EPHX1, RTF2, ELOVL5, IFT57, USP19, AUP1, RBM4B, RPP30, PPP4R2, RRP12, PAIP1, PGS1, AKR1A1, BCAS4, TXNRD3, EPB41L3, EFNB2, ATP6V1E1, MLKL, NPPC, TOR1AIP1,
MCM4, MRPS11, NUTM1, NFATC4, TNNT1, BIRC6, TBC1D17, ZNF283, NUSAP1, GLTP, USP11, CHRNA6, PKHD1L1, CA12, ALDOA, TMEM92, MPI, TAF4, LETMD1, GALR1, SLC1A1, SCAMP4, ANXA5, SYN3, C9orf40,
SMYD4, ID2, IFT52, ODAD4, EPHX2, PJA2, KCNJ5, CSKMT, MRI1, SPMIP4, TMEM135, PEX5, WDR6, ZBTB8B, LOXL2, ARID3C, RPS8, EVI2B, THRAP3, MRFAP1L1, FSAF1, SGF29, AIRIM, HNRNPAB, EGR1,
LRRC46, RLN1, ZNF268, PPP1R10, TMA16, MYO6, C14orf93, MED6, SHFL, VPS28, RPS24, KANSL1L, MAN2C1, RFPL3, PDCD2, CCDC180, SLC25A53, SLC30A1, PSME4, PRTFDC1, RNASE4, TESK1, HNRNPD, CCDC179, FUOM,
PITX1, DNAH7, RRM2B, GALK1, RNF128, ADGRB3, ZNF236, NAPRT, GRK2, SPMIP7, SUGP2, PJVK, TLR1, MRNIP, TRIM46, TMEM160, GCN1, DDX31, GDF11, GAB1, RAX, IQSEC1, CLCN5, RECK, SLC35B1,
ASCL5, ZNF749, KAZN, NRXN2, RRS1, BLZF1, ZNF583, ZNF45, GCLM, HEBP2, TBX6, STAB2, GINS3, SPINK6, SPECC1L, CFDP1, HOXA13, INF2, CCNL1, LCAT, PHF14, RPL18A, ZKSCAN3, LY6G6C, COXFA4L3,
IFI6, TEN1, ZNF365, BAD, GPATCH1, ZNF620, PPP2R3C, KDM6B, SLC25A39, SNX25, SUPT3H, ZNF579, TCAIM, UTP15, SRRM1, DENND10, NUDT14, KDELR2, MED13, ARL2-SNX15, PDLIM4, SPATA20, ILDR2, PPP2R5B, USP9Y,
NRL, TMEM184A, MRPL9, DRC2, CENPO, UGGT1, CEP170, PPP1R15A, WHAMM, RCC2, MARK3, NKX2-1, ZNRF2, CCN3, AGTRAP, NMU, TLX2, TRIM14, AKIRIN1, ARHGAP25, SMIM24, CHMP2A, SLC4A3, GTF2B, LY6H,
SP140L, QNG1, DUSP6, DDX19B, YME1L1, ASB13, CSPP1, SECISBP2, PIERCE2, CHD4, CDC34, ATP11B, FASTKD3, CEACAM7, MYCBP, VASN, FHAD1, ZNF804B, MVB12B, ZNF217, GCSAM, TMEM14B, STAT2, KMT5A, PTPRH,
KLF4, TPP1, TOR1AIP2, LTBP4, KLHDC8A, HAPLN4, ARSD, FUCA2, HACE1, CFAP298-TCP10L, GSAP, MSX1, RUNDC3B, PXT1, SLC39A6, PLPBP, NAV2, RIPK4, ELMOD1, ENTPD2, STX1A, IFT46, ZNF280B, ID1, HSPBAP1,
SLC16A6, NEURL3, NAT16, HNRNPUL2-BSCL2, ZNF382, PCNT, NFKBIL1, GHRHR, SEMA3B, HRCT1, AKAP1, HSPG2, HMGXB3, GDAP1, MED14, RBBP7, PSME2, C1orf226, AKAP8, FAM161A, SCRN1, SLC25A4, CSF2RA, CRYBA2, EZR,
HINT3, MARS1, DIRAS3, DRD2, PABPC1, PKIB, OSGIN1, FLII, FECH, NKD2, CCDC39, OTOF, B4GALT2, ANAPC13, KCNB2, UQCRFS1, PPP1R7, STAT6, POM121L2, FBP2, AMHR2, SLC30A2, GAPDH, PTGIS, F11R,
EIF4B, ADPRM, ARHGEF12, PLXNB3, ACTN2, EFS, COPE, PEBP1, ZNF83, PROKR1, THBD, ZNF586, USH1C, WDR46, GDF7, CYB5R2, LY6G5B, KCTD18, DDR1, RNF112, ASCC2, TDRKH, SNX15, MPZL1, FTSJ3,
RNF111, PLEKHO2, SLC44A2, MTMR9, THEMIS2, PHF3, FBXO31, GAS2, FLVCR2, GLYR1, SFTA2, ZDBF2, BTBD2, REEP3, ETAA1, TLN2, SFPQ, ZCCHC12, DNMBP, CASD1, NANP, CD2BP2, SOX7, ZNF2, ZBTB12,
LCE3D, SCYL3, NAGK, MYO5A, USB1, THBS4, ETF1, SETDB1, SNN, MOB1B, AKR7A3, STON1, HAUS6, C11orf87, STARD3NL, ERCC8, BLOC1S2, FUT8, RETREG3, BHLHE41, PRPF38A, KNTC1, MAGI3, TCAP, SRP19,
RBM5, SDR9C7, TLE1, CERKL, NRSN2, UBA6, PARP2, ZNF223, TLX1, XYLB, PPIL2, PARVA, IGSF5, CLIC5, TTBK2, YWHAE, TUBB6, PFKFB1, CASP1, SPMIP3, ELOVL3, NUDT15, MPEG1, PDZRN3, SARS1,
LRRC8D, PCOLCE2, ATP6V1C2, H2AC6, SERPINB13, CPSF6, LY75, NUDT12, RRN3, OS9, PLCD4, PON2, DPH2, THOC1, SLC7A13, SKA2, KANK1, TBX4, BAG1, GALE, CAB39, FNDC3B, DRC3, FEN1, RARS1,
CRLF2, LRRC8A, MROH1, TMEM141, SPNS1, RIOK2, SYTL4, PLCH1, ZNF506, NOM1, TMEM259, ZNF788P, GABRA5, FOXN2, ARL13B, LMNTD2, SYNE2, CHGB, AFG2B, KCNV1, RNF17, S100A11, WWC3, NLK, TSC22D3,
MYOD1, CIAO2B, CD70, MKRN2OS, BABAM1, DHPS, SLX4, CACNA2D1, PEX2, KRT5, DUOX2, LGALS7, EEF1G, CAPZA1, SDR42E1, SENP5, CCRL2, RGS4, RSAD2, FAM161B, PIAS3, PRIM1, ZNF20, DCLRE1A, DZIP1,
ZNF575, RAD54B, RFX2, MEDAG, FLYWCH2, FHL1, ATXN7L1, DCAF1, AFG3L2, IGSF3, AXL, RNF44, PCMTD2, NKX3-2, ZFP57, NEDD1, ZEB1, CBX8, FAM180B, IMMP2L, UQCRC2, GALK2, VCP, TMEM237, ZSCAN22,
LCP1, RELT, SMARCD3, SLC30A4, SH3BP1, BRAP, METTL2B, ZNF786, BAX, APOL6, MRPL4, NDUFB2, FRMD5, KLHL35, OSTC, THUMPD1, CHM, MSLN, LLPH, CCDC107, SCRIB, DDO, PTMA, MAPK9, GALNS,
ANO8, GLI3, GTF2H4, P2RY2, OLFML2A, COX6B2, TM2D2, SH2D2A, FLOT2, NBPF19, GIGYF2, DSN1, AARS2, ANAPC16, CHN1, NKIRAS1, SURF4, PPARGC1A, RO60, CLGN, EFNA3, GPI, UBE2V2, POLG2, CRABP2,
GSDMD, ZNF446, CAMK2G, MYOM3, ITGAX, GPR27, BFSP1, ZSWIM3, MTR, GTF2H5, TGM7, ZNF501, RCAN2, AGER, MAZ, FIGN, FAM111B, ZNF133, HK1, DEGS2, MYO3A, LMNTD1, PLXNA4, LRRC2, TIMM17A,
IPO7, RAB8A, ENTR1, SUDS3, DPP9, FAAH, TMEM59L, DMWD, MRPL39, TMEM63A, CEP250, COLGALT2, MAL, ACTRT3, LAD1, KTI12, LMBR1L, FAM174C, SHOC2, RFTN1, CD83, LOXL4, ZNF623, CLDN1, DESI2,
PDE6G, METTL6, ATG4B, CYP17A1, SLC25A32, EDRF1, SF1, TAMM41, RNPEP, FASLG, PELI1, OTP, SH3KBP1, HEXD, HPF1, RBFA, PVALB, EPC1, NDUFB8, TRAFD1, CYP2C18, CDC42EP2, SCAND3, CUTA, YIPF4,
ADAMTS6, C1orf198, RHBG, ITPKA, C5orf24, CRMP1, NRROS, GNA11, TMEM225B, TRH, PLA2G3, CYP21A2, TUT7, SPATA2L, ZNF707, BPIFB1, AZIN2, PKHD1, SPATA13, IPO5, WNT10B, VAMP2, TRAPPC2L, PSMB4, CAMSAP3,
REPIN1, SYPL2, PCID2, ZNF487, CEP104, EEF1A2, SRSF6, GPRIN2, C5orf63, IGDCC3, LNX1, SNRPE, CINP, TNRC6C, WDR12, SPATS2L, ZNF528, PRCC, CTC1, MEIS3, ASCL2, OXSR1, TCF19, MC1R, AP5S1,
MTG2, WWOX, CYP2S1, GREM1, GLB1L3, LYPD6B, SRP14, STK32C, SMAD4, MAP4K5, NUP133, PHF10, QARS1, CALB1, ACTL10, PDE7A, ZNF697, TCAF2C, PEPD, COL9A2, SAE1, CFAP20DC, COIL, INSM2, GLRX5,
ZNF561, DRC12, SELENOF, SBF1, DDX18, TTC23L, RNF225, COG6, GPATCH4, ASB1, NOC4L, PITX3, HAS3, TACC1, TMEM200A, TERF2, AAMP, USP5, YWHAG, ARGLU1, C19orf44, AHI1, TLR6, TMEM202, CD3G,
MACIR, EFCAB12, CDKN2D, CSTF1, NDUFS8, ACVR1C, ABCE1, C1orf232, SSBP1, GNAZ, CD14, AEBP1, SRP9, ELMO2, MLH1, MGAT5B, SOX15, GAN, EXOSC5, ADPRH, LRRC15, HSP90AB1, TUBB2B, SULT1E1, GCC2,
JMJD6, WASHC2C, WIPI1, C11orf68, THEM4, RAB7A, TM6SF2, HOXA1, SDC1, MYBPC1, CDH1, GOLGA1, DARS2, RTP5, TINAG, RNF151, PDZD8, HGFAC, RTN4, MIGA2, DAZAP1, ACTR1B, TFG, ZSWIM1, C1GALT1C1L,
SLC25A43, DRG1, NECTIN1, QSOX2, NMNAT2, PIWIL2, TCP11, KRTCAP2, TLE2, SOX30, NFYC, MRPL15, LCA5, TEKTIP1, CAP1, CDH4, IFT27, GLS2, PFN4, C2CD4C, RRM1, UBAC2, CAPG, THAP9, PCMT1,
PARP8, GNE, IRF3, RTN4RL1, CMTM8, PPP5C, NAXE, GPR108, EIF4A1, SENP6, ELAPOR1, PIP5K1A, PDCL, PROCA1, SLX4IP, ADAMTS7, LYPD4, CTDSPL2, ZRANB2, ATP13A4, MN1, TARBP1, SMARCAL1, LPCAT1, PDLIM1,
CYB5R3, COL20A1, PRDX5, KIFAP3, BUB3, INSYN2A, FANCI, ZNF474, BCL11A, NIPAL1, PRKAB2, MAP3K14, RHEX, CHST7, NTMT1, FBXL18, TTC19, VPS9D1, CCDC138, RELL1, ZNF321P, GLRX3, LRRC4C, CTDSP1, MFAP4,
SCGB2B2, FUT4, RNF170, C8orf34, DCLRE1B, KRT1, CERS2, TWIST2, CTNNAL1, NEK1, RPL30, MSMP, SP1, DNAJC25, SOCS7, TMEM63C, LSP1, NEFH, AJUBA, SON, CDKL4, STOML2, ZNF430, PEX1, REXO2,
PCSK5, CCDC22, VAMP7, EBPL, PCGF1, CD82, ALDOC, RPL36, COA3, H2BC17, ADCY6, AREG, ST13, NYAP1, ZKSCAN2, EYA3, DPH6, USP22, FAM110D, FREM2, AIF1L, SLC66A2, CYP51A1, PPP1R13B, DICER1,
TSPAN7, CFAP96, PAEP, WDTC1, TMEM35B, GOT2, MTMR3, COL8A1, LY96, SYT2, SELENOT, PBX3, HEATR5A, PLEKHM1, ROPN1, HBA2, C1QTNF5, DUSP13B, TMOD1, DZIP3, NIF3L1, PTGES3, SNAP91, IGHV1-3, MAP3K3,
ENG, C18orf54, PLXDC2, ANKMY1, AOAH, CPNE5, KRT80, FMN1, SLTM, KLHDC4, PIK3CD, PPIL6, H2BC4, TMEM214, ARHGEF16, CHURC1-FNTB, ABTB3, SALL4, PALM2AKAP2, SUV39H2, ATP6V1C1, SECTM1, EXTL3, POLE3, CELF4,
MT1X, PKP3, FASTKD5, FPGS, CNR1, ITGB6, CCDC116, OAS3, TRMT1L, PPP1R2, TAF1D, PCCA, RFC1, RBPJ, PIK3C2B, SLC31A2, TCF7L1, TMEM186, VWA8, FARS2, FXYD4, TRIM7, TRIM32, TIMM17B, TMOD2,
SKOR1, XPO7, PRICKLE3, MPL, NELFA, ANKUB1, DUS2, RNF175, PIH1D1, ZNF510, SHKBP1, ANGPTL4, PWWP2B, FAM204A, ANAPC2, ZNF117, LRSAM1, RASD1, SAXO5, HELB, RRP7A, RPL22L1, CRLF1, ATP6V0E2, PROSER3,
EFNB3, CYB5B, PRR15, PFKFB3, RNF157, SEC14L1, FAM78B, SDF4, RRP9, SEMA4F, SLC22A31, ADAM28, KCNK2, ANGPTL1, ACACB, TRIM16, RAET1L, NR0B1, DHRS11, MGAT4B, CDC42EP3, ZNF345, CCDC125, FN1, KRT8,
CES2, SCNM1, MPV17, ACOT1, SARAF, PTK6, STRADA, DHTKD1, VCL, CPT1B, DEK, COX7A1, KRTAP4-1, HYKK, RPL17, MRPL54, CFAP100, OGFR, SLC25A42, TFF1, ATG9B, ADAMTS13, PIAS1, USP48, CCDC146,
CAV1, METRNL, ZFP30, FUS, HSD17B12, AKAIN1, FBL, RASSF3, PRDM16, SPIRE1, ATP13A1, LRP11, OSBP, CATSPER1, TUSC3, EEF1B2, ADARB1, RPH3A, GPAM, COX16, ANKRD13D, HERC5, RBM41, CIMAP3, LEFTY1,
WDR31, DOLK, ACAA1, HINFP, FDXACB1, ESR2, DUSP16, RCBTB2, ATP5PO, LRRC27, BCLAF1, RHOJ, ZDHHC23, PAXBP1, SLC6A19, ERLEC1, NUP43, TIGAR, SURF6, NKAPL, ACTL6A, CEP152, RRP8, VMAC, NAALADL2,
SIGLEC1, ASF1A, MAPDA, STX18, XKR5, RFT1, PNMA1, CFAP298, DDX23, STIM1, CCDC66, AK8, VWA2, FBXO16, GAP43, TMEM204, TSPAN1, ZFYVE19, TENT2, MCUB, DACT3, KIF4A, VGLL3, RNF214, NKX6-2,
FOLR1, TACR3, P4HTM, INPP5D, DELE1, PPP1R14A, STRN4, NENF, ANKRD20A3P, NUP62, TZMP1, MAD2L1, NGB, SACK1G, FAM3A, NR1I3, DPH5, TMEM119, VPS11, EOLA1, SH3GLB1, PRAF2, MYRF, CBL, CPLANE1,
RSPO1, BRK1, SF3B1, SPIN4, LIN7B, FILIP1, PSMA1, DOK1, STIP1, PARD6G, UBIAD1, IER3IP1, KIF5A, CSNK1A1, GRIN2A, INPP5J, GRIP2, PRKD3, FAM131B, ZNF784, RPS27L, PPP6C, HNRNPH1, CABP1, SUPT7L,
PTGES, TFB2M, CMTM4, NFE2L1, NBL1, SLC7A9, ANTXR1, CEACAM5, SNW1, ZNF554, CLIP4, PLIN2, ZNF16, L1CAM, CLIC2, CAPN15, TMEM220, ILF2, VARS2, DDX55, PCK2, GRHPR, RCSD1, FAT2, MPZL2,
CFAP58, LAYN, ZNF808, GPBP1, DCTN2, PLD5, SLC28A3, RELN, SYT15, SEPTIN1, ZFPL1, PTPN14, ZNF10, NOC3L, TOMM34, CGB7, PLA2G2C, MROH6, ASF1B, B2M, WIPF1, DIO1, NSMCE1, FNDC3A, TMED2,
C8orf82, GAL3ST2, TNFAIP3, TRAPPC14, SOSTDC1, IGFBP6, ADAMTS9, G3BP1, USP14, KLHL7, SLC46A3, G6PD, KCNA7, SEC61A2, SMIM26, BOD1L1, PRLHR, ALDH1A2, C3, EZH1, UBE2M, PIM1, ZNF878, COL11A2, TNS1,
MUS81, F2RL1, CES5A, FADS1, EBF1, IPO11, GALNT10, OPN1SW, DCP1A, RAB9A, MMP1, NADK, GCKR, BLNK, TELO2, SLC16A5, BMP6, ATP6V1G2-DDX39B, PKP2, CFAP70, SLC24A4, C9orf50, MBTPS2, VPS18, RNF150,
BMI1, ZNF182, EIF3B, CD302, ARMC7, ZFHX3, CSRP1, LMBRD2, LINS1, NARF, CDC42, FKRP, PPP1R15B, RHOT1, SRGAP2, NAPEPLD, ZNF28, PSD4, LRRN4CL, GPR21, TCAF1, FNTB, MRPS35, ZNF837, DNAH2,
CRYBG1, IL10RA, FKTN, CTSE, KIF9, OCIAD2, KLHL36, ZSCAN2, ITK, MTCL2, C18orf32, AMER1, KCNJ14, BTBD1, ITGA7, TMEM169, SLC35A1, CNTLN, MYO15A, CALML4, TRIM44, CATSPERE, ZC3H7A, MRLN, TPPP,
NACA, IRF9, TRIM6-TRIM34, RPTOR, WDR24, TRIM5, CTTN, HOMER3, RAPGEF2, RGS19, RGS9BP, PTPRK, SLC12A3, CMPK2, SULT1B1, CDC14B, ZNF630, IL2, XPNPEP1, NMT2, SLC10A7, ZNF618, TBR1, MCL1, CIDEB,
PLCZ1, E2F1, PCGF3, EGFL7, GMEB1, POU2F1, TXLNB, ELAVL4, LRRK1, CDR2L, ZCCHC17, CSNK1G2, SSH3, WDR35, DDIT3, NDUFV3, MATN4, CNKSR3, KIF11, ATP5F1C, FZD6, OTOP3, SLIRP-OT1, CLPB, SLC9A7,
RCN3, SIX2, CABLES2, UBE2Q2, SEC24D, NOP53, TMEM161B, TMEM131L, ARFGEF2, GGCT, PHYHIPL, FOXA3, BTN2A1, SLC61A1, LSM12, ALG9, TMEM248, TIGD3, APIP, SYTL5, NAPA, SLC38A10, GANAB, HERPUD2, PROK2,
XRCC6, PCED1B, STARD10, ZNF98, PRSS51, LEPROTL1, ERBB4, TMEM41B, MSH5, WBP1L, FAM171A1, FGF1, IKZF2, USP40, SLC6A8, GPR137B, GLG1, KCTD12, TMEM174, ZYX, ITGB1, ABCA13, MUC4, KRT86, TRAK2,
FOXQ1, DHX57, COX14, CAPN8, OSR1, ERN2, SHISA3, KCNS3, AUTS2, GLRA2, HP1BP3, PSMA5, CBX6, ARHGAP20, GPR183, SBK1, DPCD, AHRR, DVL1, TTYH3, ATF2, AQP1, RBM38, CYCS, CENPI,
C19orf33, HIRIP3, TNNC1, ARHGAP24, LSMEM1, PGGHG, FRMD1, ZMYM2, SLC38A2, RPE, FRS3, KRT10, SETD6, NDEL1, ADCK5, SLC39A14, ZNF160, TAL1, TASOR2, MLF2, ELF2, UBR5, RALBP1, GRIA2, NUMBL,
LCN2, VPS51, APBB3, TEKT2, ADAM11, SNAPC2, ZFAND2B, CLPTM1, KCNT2, RPS28, NIT2, BAK1, OGFOD2, RNF122, ATP8B2, UPF3B, PDPR, RPL34, GMPS, NR6A1, NDUFA11, TWF2, PTPRA, RABEP2, ELN,
TSC22D4, CFAP97D1, KCNJ4, NIPAL3, ABHD13, SCEL, ANKZF1, NFATC2IP, PCNX1, SNRPC, MFAP3, AASDH, LYRM4, KCNK15, PRRX1, SAXO6, HNRNPH2, PPM1H, AQP12B, SLC66A1LP, PPP1R14B, RFESD, TUBB, NKAIN4, KIRREL3,
PLTP, TBCE, GJB6, CCDC30, SPHK1, MTAP, MT1F, CPE, CLDN5, ZNF785, HMX3, SEC23IP, ADGRF3, PRKCI, STAT3, C1orf116, EEF1AKMT4-ECE2, CD109, EIF4H, FOXD1, POMT2, FAR2, DAGLA, RCL1, ACCS,
CD24, SLC35D2, PXDN, LEKR1, NINJ1, SLC50A1, PAQR4, CD59, CDK17, SH3YL1, SNAPC1, RPL26L1, SLC10A6, CALML3, ANAPC1, LRRC31, RANBP1, ZMYM5, WDR72, ATP6V0A2, SIDT1, ZNF12, HMBOX1, TMEM165, ACOT8,
STK4, PNMA8A, ZBTB20, RP1, SLC35A3, ZNF776, CD200, ASB7, ZFAND1, GATA2, KDELR3, CALML5, PLA2G4B, ZBTB10, GYG2, IRX2, GNB5, DRC7, KRTAP4-7, TTLL12, C8orf88, ENTREP3, LAMTOR1, PLEKHG4, VIPR1,
ZFP37, DPH1, QKI, APBB1, LRRC47, TEKT3, HCCS, GLRX2, NF1, CAAP1, UBXN6, RETREG2, KCNN3, RRAS2, SOX18, MEX3A, RPRD1B, AAR2, CDH10, ATRAID, MAP2K5, ECSIT, ZNF653, ETHE1, RAB20,
PRPF6, BRD3OS, PHF20L1, ATG5, CPEB2, WDR4, ALKBH6, PYY, NDUFS6, TRIT1, EPCAM, BROX, PRB4, RGS17, P2RX6, MINDY4, HAX1, ALKAL2, ATF1, RAD1, RAP2C, CCDC186, FOXE1, ADPRS, USF3,
NARS1, RUNX1T1, SELENOM, PPP2R5C, ADI1, CTXN1, MRPL1, ZSCAN29, ITM2C, MAOA, XPO5, C17orf113, SLC31A1, LLGL2, TRIM2, TRAM2, MIP, HLTF, GPCPD1, GCSH, PCDHGB5, CHDH, HAGH, LIN9, CSRNP1,
ATP2C1, DRC10, GNL2, DCAF4, GSTZ1, FICD, COA5, RIOK3, MARCKSL1, ITGB8, BPGM, C12orf76, CCK, FANCM, NEK3, C5orf22, RACK1, TBC1D12, LCN15, FAM217B, RAB3IL1, INCA1, SNX9, ROCK2, RING1,
SRSF8, SECISBP2L, GOSR2, DEPDC1, NEK11, SLC35A4, KCNJ11, MATR3, ZYG11B, PM20D2, CALB2, CAPNS1, ZNF777, MED19, ARL6, FAM218A, NDNF, KDM8, FAM107A, RUFY2, PEAK3, RAB13, VKORC1, FAM47E, ALDH16A1,
ASB10, TAGLN2, UQCR10, TMEM245, CCR10, STIMATE, PRKAR1B, SHC2, DCUN1D2, PROC, EPDR1, POLR3H, DYNLRB2, GNAS, TBC1D9, TMEM201, RNF121, CATSPERT, MRPL35, POLR1E, ECT2, TENM4, CST3, ZHX2, FBN3,
GBP5, C3orf38, FSBP, PJA1, ZBTB46, DENND2A, TEC, SYN1, ZNF544, DVL2, PLAAT4, ZDHHC16, PCDH12, LXN, IRAG1, ARHGAP28, EMX2, MACO1, ACER3, ZNF385C, CFAP300, GNG12, CDKN1A, EIF5, GLP2R,
TCP11L2, BAIAP2L1, VPS26A, SOX13, TSFM, FLG2, TPRG1, KYAT3, ATP1B3, WDR19, SH3BGRL2, ZNF429, CDK4, HOXA11, TRARG1, PCMTD1, HTATIP2, CEP164, ACAD9, CFAP410, DIPK1C, ACTR1A, NPTN, SNRPD3, PPM1G,
RFLNA, TECPR2, CLDN25, GZF1, FLACC1, FCHSD1, HSD3B7, AP1S2, SATB2, DISP2, RAB3A, DNAJB14, RPS6KB2, TMTC3, TUT4, GTF2H1, RASD2, NEFM, CD164, UBE2L6, CENPL, STX3, RNF149, CDC14A, ENPP4,
DHRS12, IFRD1, PLEKHN1, CCDC87, TOP2A, RNASE1, C1orf174, KRTAP2-3, CRIPT, RASSF2, KIF12, USP4, LY6E, EXO1, TPBGL, SNORC, IDUA, KCNJ6, S100A16, MFSD12, SPTY2D1, NOMO3, UNKL, MAP3K13, PTPN12,
FGL2, MIX23, GPR87, VAPA, SYAP1, PRDM14, NSUN4, PDCD2L, LAMA1, GSK3B, PUF60, DPEP2NB, ARID5A, HDLBP, RHOG, ECHS1, NKX6-1, UBAP2, LCNL1, A4GALT, HNRNPA1, PPP2R3B, C12orf57, XAB2, LIME1,
ABHD18, TPT1, C20orf204, KCNK4, EFCAB5, TIPARP, TAF8, SUMO3, RAD18, MRGPRF, PPIF, TRIM62, MAP2, AFAP1L1, MTFP1, ABCD2, TLK1, KLHL2, LYZ, ERFE, GRK5, KITLG, FLVCR1, CCDC71, TNRC6B,
KIF21B, POMP, SPHKAP, ESYT1, ZNF79, MRPL41, SLC25A37, EDIL3, H2AC4, SLC30A10, HDAC2, EPM2AIP1, IKBKB, CAPZB, GPX1, SLC6A7, NCDN, C14orf119, NUCLEOLIN, RBP7, KIAA0319L, RAP1A, TRAF6, SCML1, NCBP3,
PPIB, RTEL1-TNFRSF6B, TMC1, ULK1, ADISSP, DIMT1, SH3GL1, ZHX1-C8orf76, KLK13, STK11IP, PASK, SMC5, SPRYD3, LTAP1, IRF2, PAK2, SLC5A6, EEF1E1-BLOC1S5, HIP1, PKIG, STX19, DENND4B, JPH2, PIK3R1, GRPEL1,
ORC5, TOMM6, HAGHL, SLC2A8, CLCNKA, FAM120AOS, KANK3, MYBPC2, WDFY2, PACSIN2, PATZ1, FAM53B, TUBA1C, CPED1, CREB3L2, INAFM1, ZDHHC22, JARID2, PPP2R2B, KDM1B, MTMR1, BIN3, SLAMF9, TTC8, ZNF225,
DNASE2, CBX5, PRDX3, ARHGEF25, CAMK1, STYK1, MAPK15, ZNF195, TSR2, NSG1, GGT5, DYNLRB1, RPS16, NUAK2, PDE4C, PDE11A, KHK, TAF1A, KCNH3, MLXIP, TCOF1, HTR3A, ZNF670, TMEM14C, CPLX2,
SPINK7, PDCD4, ECEL1, MTERF1, YJU2B, IFT74, TNNI3K, NMUR1, ARHGEF38, TOP1, CHMP7, MPZ, DYNLL1, XKR8, TTLL5, HNRNPM, LGALS4, GRID1, FRRS1, ZMAT5, ANKRD40, RAB15, ACKR3, CLEC9A, HMBS,
THOC5, IL6, TMEM54, RPUSD2, BRPF1, IGFBPL1, WDR36, DUSP7, SH2D4B, SLC16A1, FZD7, UROS, LURAP1, CDC50A, CYLD, B3GNT2, PDXP, HEG1, TMUB1, KREMEN1, SLC30A5, ZNF570, CA8, RHEB, TAOK2,
EGF, LPAR2, OR4D1, GPLD1, ZNF805, ZNG1E, DENND2B, GPRC5A, TH, PSMC6, SDC2, C11orf97, TXNL4B, BBS10, CNIH4, ADAMTSL5, CLOCK, ZKSCAN8, CCDC136, NSUN7, NDUFA1, CASC3, LCE3A, LSM5, MARVELD1,
NPW, COL11A1, H3C1, TSPAN17, UBE2F, TMEM138, OPLAH, FHIP2A, KIN, KLK7, SPINT1, GCAT, POLK, ZNF774, RBX1, CDCP1, RPP21, OBI1, HCAR1, ZDHHC24, DALRD3, ETFA, ZNF440, RHPN2, YAF2,
MARK1, AQP5, KLHL33, ADAMTS18, MATN3, NEK4, NRBF2, ARMCX6, MYD88, ADCY9, WDR90, SETMAR, SIGIRR, UQCRQ, TRANK1, GBF1, CDC25C, WDR5B, SNRNP35, UGP2, ARSG, NAMPT, HSPB8, GBP1, PPM1B,
CADM1, ZNF385A, THBS2, SERPINB5, ARK2C, GADD45A, KEAP1, SLC6A13, EXOC3L2, MRPS28, HINT2, ZNF175, GAA, R3HDM2, CCDC74B, ZC3H15, FOXO6, FLAD1, SUGCT, GTF2H3, PCYOX1L, HOMER2, ELF3, ZXDA, SUFU,
UPF3A, RMND5A, GVQW3, RACGAP1, FGA, CD63, SLC9B1, ACVR1B, SC5D, HS3ST2, LCE3E, SH3BGR, TMPRSS9, SPRR2E, USP43, LRATD1, NAV1, ATRN, NPY, AOC1, TINCR, EML2, BLCAP, ZNF587B, POU2AF1,
CYTH3, ZNF740, GRM2, MRPL16, PRKAG3, ABHD16B, TMEM40, IFIT1, EFCAB8, CCDC77, MBP, NFYA, ANGPTL8, E2F2, MAP3K2, RPS25, FBXW2, ART4, CCDC142, NDUFB5, CRLS1, STRBP, STK17B, KANK4, SLC12A8,
SOX11, WSB1, SLC20A2, NECTIN4, FYTTD1, GDPD4, C8orf76, BMPER, COG2, KLHL41, ARHGEF39, UBE2R2, RNASEL, FAM110A, NPTX1, CHMP4A, HMGB3, NPAT, MYL9, ARFGAP3, C3orf86P, GAS7, SETD5, FTCDNL1, FNIP1,
DOCK6, ZNF462, PIGW, LCA5L, MAP3K10, CBLN2, ANXA8L1, XRRA1, ZNF22, STMN1, ABCD3, OR13D1, UPP1, FRMD4B, CYB5R4, ALG10B, SRRM2, IGLV9-49, TBC1D32, SH3D19, VEGFB, CACNA2D2, SPIN2B, RAG1, CBX4,
RBM28, CCDC88C, ZC3H13, RALB, LAT, FAM81A, FLNA, FOXB2, ARL4D, GAMT, OR2H1, EMC10, PPP1R3F, L3MBTL4, KRT36, EXOC4, MRPL24, KATNBL1, PRKD1, IER5, ZNF420, SAV1, FRMD8, PRPF19, C1orf74,
PNMA8C, SFTPA2, SMTN, NMD3, C20orf144, TMPRSS3, METRN, ABHD11, NUP42, MAFB, CENPH, PFKM, DECR1, PDXDC1, KCNE1, WNT6, FAM174A, RHOQ, TIRAP, RPL39, TNFAIP8, DPP7, GMPPB, ZNF490, LARP1B,
FKBP11, PGBD5, SETDB2, HDAC10, ARMC10, ROBO2, DDX60L, C19orf81, PLS3, MSMO1, USP41P, KCMF1, MYL7, TRIM71, ELMO1, TKFC, CCDC40, UAP1L1, STEAP4, C1D, PIM2, EPC2, UBXN4, GNPDA2, CUL3,
PADI3, CCDC28A-AS1, SFTPD, ZSWIM7, RBL1, PARK7, KBTBD7, FES, GARS1, KHSRP, CYSRT1, ERICH3, BRDT, CALCOCO2, BAIAP2, B3GALT5, PARVB, AVPR1A, MRGPRE, NUDT2, SSUH2, RHNO1, COL8A2, FOXJ3, RFC2,
TXNDC15, ME2, CCNY, PON3, DGCR2, MSANTD2, TREML2, ELP3, LTBP1, LEMD3, ATG16L2, KDR, CDC25B, GLUL, PRADC1, PRRT1, NME7, EML5, FBXL12, POLA1, SCRN3, DGKZ, ZIK1, PRR14, SLC35F5,
OVOL1, FNBP4, LRWD1, PNPLA6, CARD8, BET1L, SBNO2, WHR1, CYB5R1, AP2A2, ICA1L, CDK2AP2, SDR16C5, MAU2, GPC1, MRPL48, TULP4, CETN2, KRTAP13-2, HOOK3, CATSPERD, CDC42BPA, STARD13, CYB5R5, SYT17,
NUP107, TAB3, ERCC4, YLPM1, ANO7, PRSS23, PIEZO2, ARHGDIG, GOLGA4, PPP2R2C, BARX1, IL1R2, PARD3, GDF5, CLTB, CWC27, TMEM184C, EIF2S3, FBXL17, BRI3, ARHGAP11A, ZNF550, PSRC1, EEIG2, MAST1,
COPS3, PER2, ZC3HC1, PSMA6, CNIH2, SACK1A, SLC35E4, ST8SIA1, CLCF1, PHKA2, NUP58, SF3B6, ZNF138, DMPK, RNF207, HBZ, KCNK7, PRSS8, KIF6, SLC25A44, ZNF674, MIDN, C19orf38, C3orf80, GABRD,
DCTN6, BHLHA9, SAPCD1, KLRF2, ANKFY1, MCOLN1, ZMIZ1, TRIM22, XRCC1, BCL7B, RAB19, C15orf62, PODNL1, C6orf62, COMMD4, COMTD1, LPAR5, RBMS3, PPP4R3B, CHSY1, SCFD2, HOXC13, CNPPD1, BANF1, PACC1,
PGAM4, N4BP3, AQP10, ZNRF3, MS4A15, DNAH10OS, ELP6, SDC3, POLR3A, SYNC, TMEM97, PHF20, EXOSC3, AKAP19, TUBB4A, WIF1, SWI5, MAML2, DLX3, CPS1, AZU1, ATN1, GSE1, GPNMB, ARHGAP31,
CLCN4, ZNF585A, TNS2, PRSS50, AMN1, PACSIN1, YWHAQ, ASPSCR1, TMEM176A, PCSK1, KPNA7, CENPBD1P, DOP1A, RAVER2, NXPE3, LILRB3, ZDHHC8, CEP85, NBPF26, LTBP3, PCARE, AMOTL2, PDE7B, HEATR5B, COL5A3,
DOK4, RPL10A, SMC1A, COL9A1, PRKAR1A, TBL3, PIGM, HOXD10, TMCO4, FAM43B, ZNF33A, PTP4A1, BTBD7, SYNGAP1, GSTK1, TTC22, RSPH1, TRAJ52, SMCHD1, SERPINE1, GPRC5B, SALL3, RNF41, RNF185, LPAR1,
TVP23B, GLCE, CHCHD4, PDE4A, EIF2A, ZNF114, VIL1, TSSK3, SLC8B1, CCDC159, DNAJB2, UCHL3, FOXO1, NDUFS7, CRYL1, SEMA3G, TMEM45A, KCNK1, TSNAXIP1, ZNF596, C1QTNF6, NRIP1, LYPD6, APPL1, RAB27B,
FABP5, IFT70A, HLF, MTHFD1L, RNF114, BRD3, COMMD6, CEP120, VEGFC, FLNC, HASPIN, LZTR1, HABP2, SHOX2, COL15A1, BCAP29, TICAM1, TNFRSF10A, CASP8, STEEP1, SLC9A3, COXFA4, ABHD3, SERPINA12, NRBP2,
PLCD1, UCKL1, UNC93A, SPAG8, EFR3B, USP21, VPS26C, FLT1, FGR, GCFC2, EYA2, INSIG2, ZNF540, PPT1, TAP1, ZBTB21, CPNE4, ZBTB38, PCNX4, RPL27, BEX4, RPGR, CDK18, DHX38, SLC4A4,
CZIB, OGG1, IL21R, WARS2, LIPN, CFAP52, FAM228B, RCAN3, GNG5, UBXN2A, CYP2W1, ZNF202, HES5, FLYWCH1, ARF5, GK5, IFIH1, LENG1, BAG2, ARF1, CPA4, ADA, PHKB, ILK, TAF7,
EZH2, BTG3, NUDT21, KIF23, IGLV1-51, IRX3, CBFA2T2, ESD, TMBIM6, CREM, HOOK2, RELL2, RBP5, SCAF11, PSMD12, SERINC1, TIMM22, ROBO1, HNF1B, RHBDL1, MCM3AP, GALT, ZKSCAN5, ZNF569, PACRGL,
TRBV14, BACH2, CRNKL1, ZFP42, HMGB1, ACKR1, POLR2H, SHISA8, PEBP4, CPLX1, ERBIN, ABCC12, TEX2, BHLHE23, MTDH, TIMP3, PRDM15, GCK, UPRT, HDGFL3, SERPINB2, MYLK3, C5AR2, PHYH, SMG6,
FXYD5, TGFA, CYP24A1, UAP1, WASL, TPPP3, GSTA4, RPSA, RPS3A, WNT10A, DNAAF11, SIK2, PRPF18, PPP1R1B, GRP, MASTL, CDKN2B, LHFPL4, PKIA, CCDC83, CWC15, SEPTIN4, NEU3, KLHL10, EFL1,
CALHM6, AK5, TRPT1, IQCB1, RIBC2, ULK3, EN2, TRPA1, PRKAR2B, PRKCG, LRAT, LMAN2L, EIF6, ARHGAP36, TRIM41, KCND1, NEURL1B, RPS7, ARHGEF10, ANKEF1, KLF15, AK2, DHRS4, CHD1L, RNASEH2C,
NDUFAF4, RUVBL1, BRWD3, CXCL3, HMMR, EIF5A2, SQSTM1, PURG, SEL1L, SYCE1L, TBX20, ZNF584, CTNNBIP1, FDX1, CHRNA5, TNNT2, GPN1, NSMCE4A, PPP6R1, H1-5, RNF152, HOXD1, LTF, EIF3M, HPDL,
TMED3, YAE1, NSD2, DNAJC22, TMEM101, TM6SF1, MYMX, SLC30A9, SH3BP5, LTBP2, YPEL4, RAB33A, SEC16A, OGFOD1, DNAI1, CHAF1B, TGFB2, ANXA6, GTF2I, DUXA, TMSB15A, PEX6, CLCN6, SFXN4, ERVK3-1,
SOWAHD, NAGS, SEC22B, ALYREF, STOX1, RRP1, LAMC1, ZNF547, DLX5, CNOT12, TRIM56, CLASRP, CDK5RAP2, SCGN, TADA1, ZNF660, KIAA1614, IL34, ACSL3, ADH1C, HAUS1, PAN3, SURF2, GEMIN8, NDUFB4,
NCAPD2, GFM1, EHBP1, SYNGR4, CLIC1, CCDC120, DNAJC1, SMARCA2, SPA17, DGAT2, NPRL3, PCDH18, ABCC5, SMG5, ORC6, CRCT1, ZC3H7B, MAF1, SULT4A1, GNL3, ZNF396, GNPNAT1, KCNH7, IL23R, IL6R,
GINS4, LIFR, IL13RA1, UFL1, INHBE, SBNO1, NOPCHAP1, SAP30L, BOLA3, NVL, POP1, S100PBP, IQCM, CCDC170, SNX13, ATG13, GRAMD1C, ZC3H10, OXR1, HIPK3, HRH1, UBL3, CCDC102B, ATP6V1H, EP400P1,
DPYSL5, VHL, TIMP1, LIMK1, FBXL14, MST1R, APBA1, PTF1A, GFI1, RASA2, CYB561, TBL1X, CTBS, TTN, EXD1, TFPT, CFLAR, C9orf85, CMTM3, SPATA7, SRRM3, METTL16, WDR83OS, TRMT2A, TMEM134,
EPSTI1, PANX1, SHPRH, THAP3, COMMD8, FAM107B, PIK3C2G, ZNF34, GALR2, CTNNBL1, STX10, CDC37, EIF2B1, GPAT4, ENTPD5, LRRC40, KDM3B, SLC39A2, TMED10, ZBTB45, RAB1A, LRRC37A3, WDR13, ESYT3, SGO2,
TRAM1L1, RAB5A, CFAP119, ACP7, CHD1, MAEA, ARIH2OS, ZNF143, LY6G6E, DENND1B, TIAM1, TOMM20L, PIGZ, PAPOLA, GPBAR1, SLC38A12, YPEL5, COX11, ABCC2, ARHGAP32, SGTB, CLCA2, RNF220, PITPNM2, ECHDC1,
L3HYPDH, NIBAN2, RBM14, CCBE1, MYG1, CNDP2, COX17, NFE2, MBOAT7, GLMN, PTPN4, ST3GAL2, CNTN4, CIPC, KCNE3, ERP44, MACROH2A1, F8, ZNF763, GTF2A2, DUSP18, MRPL38, ZNF385D, SLC27A1, EEF1AKMT1,
RPS6KL1, TAF4B, SETD9, FAM50B, AKIRIN2, SMNDC1, PPIL1, RAB4A, MYBPHL, PRKAR2A, CDC16, SZT2, TMEM74, CORO1A, MAP4K4, APMAP, NUP160, NEUROG3, ITGA4, ADAT3, MAPK8IP3, ZBTB14, GINM1, ZBTB11, CTPS2
